Organism: Mus musculus
Source: TFLink, small-scale evidence

Targets (1):
- Egr1 (early growth response 1): inferred by curator [TRRUST]; PMID 17327421, 29087512

Transcription factor: Mapk1 (mitogen-activated protein kinase 1)
